Organism: Homo sapiens
Source: ChEA3, Enrichr query co-occurrence library
Content: the 300 genes that most often appear with the factor in gene lists submitted for enrichment analysis

Co-occurring genes (298):
PXDN, ZSCAN18, ZNF667, FGFR1, EGR1, ZNF528, ZNF418, DLEC1, AURKB, PTP4A3, ZNF471, ZNF626, ZNF677, SMIM29, ZNF154, MEGF6, PDE4B, LRIG1, AFF3, ZIK1, CXCL10, ZBTB16, DPYSL3, HHAT, ZNF793,
BCL2, NFIB, SORBS2, ZNF415, ZNF43, ZNF606, COL5A1, CHD6, HOOK2, NRXN3, RORA, PCDH9, AUTS2, PROM1, AKAP12, VCAN, CELSR1, KLF4, EPAS1, TCF7L2, BACH2, MRTFA, ZNF493, CCND2, THBS1,
ZNF300, LPAR1, MSRB3, CCND1, ZNF608, DDR2, NCOA3, BCL11A, GAS7, SOX4, ZNF334, PTPRN2, DCLK1, TNS3, NDN, NREP, NBEA, PEG3, KIT, PALM, OSER1, MYLK, RIPOR2, NFIA, CLSTN2,
DTNA, LEF1, LRCH4, COLEC11, NPRL3, TOX, PRDM16, PKN1, NRCAM, ZNF737, CDH19, GNG7, HDAC9, ID4, SALL2, CDH2, PTPRS, IGFBP5, CPA4, PCDHGA5, ZNF610, OLFM1, HECA, PCDHB16, RETREG1,
TSPYL5, NRXN2, IRS1, TNS1, NPTX2, UST, SATB1, SETBP1, ZNF844, FN1, SERPINE2, PBX1, HOOK1, CXCL12, TPM1, DMD, KCNMA1, CDKN1A, CRISPLD1, PCDH7, EPHB1, ABTB3, ZNF506, CPAMD8, RGMA,
PDE4D, PIGU, NCALD, SORL1, MEIS1, ZNF502, IRS2, NYNRIN, SELENOP, RPS6KA2, SERPINB8, PLCB4, DPYSL2, ZNF91, PLCB1, SVEP1, TPM2, RNF150, PTPRM, ZMAT1, ELMO1, ZNF454, PLPPR3, DPP6, SOX6,
FBLN1, FZD9, GFRA1, PDPK1, GUCY1A1, MELTF, NAP1L3, ZNF83, ID1, PTPRD, IGF1R, NTM, SLC22A17, BOC, LDLRAD4, NEGR1, TRPM2, SDK2, WNK2, MLF2, SHANK2, EFEMP1, PDZD2, ZNF704, ZNF439,
AKR1B1, MATN2, ZNF354C, CNKSR3, SFRP1, NCAM1, THRB, PCSK5, ZNF578, ARFGEF3, FRMD4A, RELN, CNTNAP2, ETS1, ANK3, SOCS2, ZNF229, ZNF85, JAG1, PTGIS, AKR1C3, ZNF347, ID3, MN1, CADPS2,
DDX11, NFIX, ST6GAL2, NIBAN1, HOXA5, GABRB3, CD200, CD34, CACNA1A, TINAGL1, CADM1, BASP1, ZKSCAN7, ZNF117, CD44, FRAS1, TUB, ADGRG1, STOX2, COL18A1, OBSCN, ZEB1, ADRB2, LFNG, PMEPA1,
EFNA1, ATP10A, KLF2, TIMP3, RCAN2, SLC8A1, DOK6, ZNF93, ZNF577, ZNF470, LTBP2, SYNE3, CYP21A2, POLR1G, APOE, NR3C2, TRIM58, SPOCK1, PTGER4, MECOM, MAPK10, CREB5, BHLHE40, EBF1, MAP1B,
PAG1, PRKCSH, MAN1C1, RUNX1T1, SMAD3, BAALC, KANK1, NAV1, BMF, CYBRD1, NAV2, CSTB, PGF, MEF2C, PTCH1, ZFPM2, NRXN1, IFI44L, ZNF662, ATP8B2, ANK2, ADGRL3, CNTN4, CSGALNACT1, CGNL1,
FXYD6, CFH, ARID5B, ATL1, ENC1, FBXO32, PRICKLE1, OLFML2A, FAT4, TXNIP, SLIT2, LIMCH1, CRMP1, F2R, MX1, PIEZO2, ZNF568, ZNF256, EPB41L3, ZNF208, SLC47A1, SULF1, AGAP1

Transcription factor: ZNF135 (zinc finger protein 135)
